Gene set: GOBP_CHROMATIN_ORGANIZATION
Species: Homo sapiens
Database: MSigDB 2026.2.Hs, GO biological process
Description: chromatin organization
Exact source: GO:0006325

Members (835):
CHD6, H2BC6, SMC5, PCGF2, CUL4B, TRIM37, CENPI, PRMT7, DCAF1, L3MBTL2, SYCP3, MORC3, RAD23B, CBX3, HNRNPC, CBX6, SETD2, NSMCE2, RBBP5, H2AL3, MBD3L2B, NAA50, PRMT3, PAX6, LMNA,
CHD5, HUWE1, HCFC1, EPOP, PPHLN1, UTY, UBN2, ATF2, RAD50, PHC1, EZH1, NEAT1, HMGB4, KAT2B, H2AB1, MEG3, SMARCA5, KMT2D, KAT14, RNF168, H4C15, H2BC15, DOT1L, PRM1, DNMT3A,
CDY2B, ALKBH1, LMNB1, H2BC13, SATB2, MYD88, CASC11, SPEN, TTLL12, HMGA2, BEND3, PRMT2, ASH1L, MACROH2A2, H3C7, HIPK2, MSL1, NUDT5, MIDEAS, MTA1, MIS18A, NR5A2, ING4, TRMT112, UBR5,
HMGN5, NFE2, HNRNPK, USP16, PRIMPOL, PER1, TNP1, ZNF335, H3C12, RESF1, CHD7, ACTR8, CHAF1A, H2BW2, ZNF827, PHC3, TSPY9, GLMN, ITGB3BP, MSL3, PADI6, HDAC4, RHNO1, PER2, KDM2A,
SIRT2, H3C8, ATAD2, ACTR5, H4C9, PRDM8, KDM3A, BRD9, FBL, MIER1, MYBBP1A, CHD8, TAF9, DPF2, SOX2, STPG4, ZNF512, H2AJ, AURKB, SMARCD3, EHMT1, APOBEC3C, MKI67, FMR1, MIR29C,
PHF10, TDRD9, DPY30, HIRA, NAP1L1, BRD7, DPF1, CCER1, DHX9, HJURP, CDYL2, H2BK1, BCORL1, H2AX, BAZ2A, CTCFL, SMARCD1, MPO, BAP1, H2AC25, C19orf84, NPM3, H2BC9, INO80, KDM5B,
SUZ12, HDAC3, SMARCAD1, SMARCE1, C6orf89, ERI2, H2AC17, SETBP1, ZNHIT1, KAT6A, PRDM6, PKN1, ELANE, SPIN2B, TLK1, TAF10, PML, TEX15, BICRAL, H4C14, ING3, FAM170A, CGGBP1, SS18, MCRS1,
SDR16C5, SPI1, USP51, H4C7, MRE11, L3MBTL3, ZCWPW2, ARID1A, SAMD1, CTCF, APEX1, WDR5, AEBP2, CUL4A, H2BC11, HR, PYGO1, H3C10, HMGB2, DDX23, ATF7IP, NSMCE4A, DNAJC9, SIRT7, RIOX2,
KAT6B, SPOCD1, NTMT1, FIRRE, H2BC18, CARM1, SOX1, HELLS, H4C11, PWWP2B, H2BC21, CDY1B, SUV39H2, PHF2, SPTY2D1, TDRD3, ACTL6B, HDAC7, JMJD1C, ATRX, MLLT10, H2BC17, PPM1D, PCNA, EOMES,
PARP10, RSF1, SIRT6, HDAC1, E2F6, DPPA3, PSIP1, NOC2L, ERCC6, H3-4, H4C1, TAF3, ESR1, CSNK2B, H4C12, MPHOSPH8, PCBP2, ZBTB7A, KMT2A, ASB7, NRDE2, CHRAC1, RLIM, NAA60, TRIM24,
KDM5A, HPF1, H2BC10, CBX8, MSH6, SPIN2A, CDAN1, MIR29A, BABAM1, HEMK2, REST, BRD1, FAM50B, APP, FOXA1, VCX, EHMT2, MSL3B, KDM1B, SETSIP, MIR182, PHB1, MLLT3, MBD3L4, H2AC13,
SMYD1, TASOR2, PADI2, HMGA1, MYOCD, SMARCB1, H2AB2, CENPV, CCDC38, NPM2, CHTOP, PKM, TET1, KDM6A, H3C14, USP7, PWWP2A, ASF1B, ZNF512B, CREBZF, STK38, MDC1, TASOR, SRPK1, KMT5C,
APOBEC3F, TAF6L, BANF1, KMT2C, RNF20, SOX9, PADI4, GABRB3, SPHK2, TSPY4, UHRF2, H2AC16, MEN1, SIRT3, SETD7, NPM1, FOXP3, RBBP4, APOBEC3A, FAM47E, RPS6KA5, USP36, RELA, PAXIP1, SAMD7,
DPF3, MOV10L1, RBBP7, TSPYL2, RNF8, DDB1, PTENP1-AS, SETD5, PIH1D1, TADA2A, SETDB2, H3C15, DIRAS3, BARD1, EGR1, TBR1, YAF2, PRKCA, MOS, SUPT4H1, CDYL, TP53BP1, HDAC2, MECOM, SET,
KMT5B, RB1, TFDP1, MBTD1, TAF1L, RRP8, BAZ1B, TDRD5, PTMA, SETMAR, H2AC20, BAHD1, ZDBF2, LBR, HDAC10, INO80E, PCGF1, PIWIL1, H2BC4, SMYD5, CHEK1, MEAF6, SLF2, MBD3L3, HTATSF1,
JADE3, UIMC1, DCAF8, DAXX, NAP1L5, LIN54, H2AC15, TOPBP1, CDK9, H2AC19, HMGN3, SETD1B, HASPIN, DYRK1A, RBM15B, YY1, HDAC5, TSSK6, PRMT6, H4C6, YEATS2, CBX5, METTL23, SPIN1, H2BW1,
H3-3A, SLFN11, H2BC12, PCGF6, DNTTIP1, H3C11, H3C3, H1-6, KDM2B, NFRKB, MIR29B1, MAU2, RBM14, NSMCE1, LOXL2, SMARCC1, HMGB1, PRKAA1, H1-4, TDRD1, SMCHD1, L3MBTL1, CHD1L, KDM4F, JARID2,
SLF1, H1-1, BICRA, TAF7, SPIN4, EZH2, TSPYL5, ATAD2B, USP22, PRDM16, H2AB3, SRPK2, SFPQ, FKBP6, PRDM7, CREBBP, PRMT1, TSPYL1, BAZ2B, ARB2A, KDM4D, TFAP2C, H3-3B, CECR2, NSD2,
MAX, PRKACA, H4C4, NIPBL, H2AC6, SAFB, POLE3, EP400P1, OGG1, ATM, CDY1, NAP1L3, ZNF618, ING5, CENPP, ERI3, H4C13, SKP1, HNRNPU, SETD1A, YEATS4, KMT2E, NFKBIZ, SIRT1, TNRC18,
THAP7, NAP1L6P, ALKBH4, LCOR, CHD4, H2BC5, SMARCA2, PRMT8, MAP3K7, GATAD1, TRIM28, TCF7L1, TSPYL4, APOBEC1, PHF13, UBE2A, EED, CHD2, BAZ1A, H4C3, NCAPG2, TOP1, RIF1, ZNF274, INO80B,
PCID2, METTL3, FBLL1, PHIP, TET2, SUPT16H, EPC1, SIRT4, KAT5, NAP1L4, H2BC8, SF3B1, PSME4, CSNK2A2, TET3, CSNK2A1, ACTB, USP21, RAG2, H2BC3, BPTF, H2BC1, TDRD12, ARB2BP, VPS72,
DNAJC2, DDX21, RPS6KA4, ARID2, PRMT5, ATR, H1-10, KAT8, HMGN2, KDM4C, MAEL, MORC2, H3C13, MTF2, RUVBL2, DDX4, CHD3, BUB1, MBD3L5, TRRAP, PHF19, RBM15, HP1BP3, PRKDC, ING1,
M1AP, CHAF1B, CBX1, ARID1B, H3C1, BRCC3, YTHDC1, MBD2, NFAT5, RAD54L2, ZMYND8, DCAF16, TSPY3, BCL7B, HDGFL2, PIWIL2, MGA, SHPRH, BRCA1, HDGFL1, OIP5, MORF4L1, RUVBL1, BRPF3, LHX2,
KDM4A, DTX3L, AICDA, HDAC11, HAT1, KDM5D, TNF, JADE2, DCAF13, UVSSA, PHF7, MECP2, RNF2, MYO1C, PWP1, UCHL5, BCOR, DNMT3L, KDM6B, SUPT6H, WBP2, PARTICL, FAM50A, NSD3, KLF12,
H1-5, NUCKS1, CTPS1, TLE6, GRWD1, CENPN, SETDB1, BRD3, MBD3, KDM5C, WT1, H2AC4, H2AC8, CXXC1, H1-8, MBD1, TP53, ING2, GATAD2A, EP300, CBX2, TADA2B, USP3, SMYD3, SUDS3,
LRIF1, TAL1, SART3, H2BC19P, ERI1, HDAC8, SSRP1, METTL4, KDM4E, FGF2, ACTR6, UHRF1, SELENOF, RBX1, UBR2, TNP2, TGM2, TSPY10, SMARCA4, RIOX1, SNAI1, SUV39H1, DNMT1, SMARCA1, MIS18BP1,
ZNFX1, SGF29, MTA2, H3C6, BCL7A, USP15, H3C4, CABIN1, TSPYL6, RYBP, APLF, VRK1, PRMT9, CFDP1, KDM7A, MBD3L1, NAA40, ZZZ3, NSMCE3, H4C5, PHF14, MTA3, CBX4, DDX11, MORF4L2,
KDM1A, MORC4, H2AC12, MTHFR, H2AZ1, BRD4, H4C2, TRIP12, SMYD2, TFPT, PRKAA2, MYSM1, NCOA3, BCL7C, RAD23A, H1-0, H1-9P, APOBEC2, PBRM1, H2BC14, HIPK4, CBX7, KDM8, EYA1, MIER2,
EYA2, CENPA, NSD1, EPC2, KMT5A, MACROH2A1, LRWD1, KAT7, MCM3AP, PHC2, RPA1, TDG, ZFP57, SMARCC2, TAF1, CDK1, H2AC18, H2AP, DEK, PHF8, PRKCB, INO80C, UBN1, HIRIP3, PRDM2,
GLYR1, HMGN1, BMI1, IWS1, RSBN1, DMAP1, IFI16, BRDT, CTR9, ZCWPW1, MLLT6, CHD1, PARP2, AUTS2, RING1, ASF1A, NCAPD3, ZNF304, HLTF, CENPW, ZMYND11, MBD3L2, LINC00941, BRD2, HDGF,
CDK2, PRDM13, PRDM9, NAP1L2, H2AZ2, CLOCK, LSM11, NBN, RTF1, H2AC21, JAK2, ZNF445, GTF3C4, HCFC2, TLK2, MYC, H2BC7, SIRT5, NASP, RAD17, ACTL6A, H3C2, GPX1, SOX15, H4C8,
HMG20A, TOP2A, BRPF1, SMC6, PCGF5, JMJD6, TRIM27, JADE1, KDM4B, H2BC26, KDM3B, TSPY1, KMT2B, PCGF3, RNF169, TSPY8, CDKN2B-AS1, ASH2L, SMARCD2, HDAC9, TSPY2, H2AC7, IGF2, EID3, SETD6,
MSL2, H1-2, EZHIP, SRCAP, EYA3, SCMH1, PHF1, WAC, ARID5B, PWWP3A, SETD4, H1-3, TONSL, KAT2A, H2AC1, HDAC6, USP49, LMNB2, PIWIL4, INO80D, ZBTB1, TPR, SATB1, SPIN3, H2BC12L,
GATAD2B, PAK1, G2E3, CDY2A, COPRS, HMGN4, H4C16, H2AC11, SIN3A, H1-7
